Organism: Homo sapiens
Source: Harmonizome dataset GO Biological Process Annotations 2025
Set type: biological process
Association: gene-biological process associations from curated gene annotations
Measurement: association by literature curation

Genes (10):
STC1 PLN SRI SCN5A ANK2 MYBPC3 PDE4D MYLK2 PDPN PDE4B

Gene set: regulation of actin filament-based movement
Any process that modulates the frequency, rate or extent of actin filament-based movement. (Gene Ontology, GO_1903115)
Link: http://amigo.geneontology.org/amigo/term/GO:1903115
